Organism: Homo sapiens
Source: Harmonizome dataset GeneRIF Biological Term Annotations
Set type: biological term
Association: gene-biological term associations from literature-supported statements describing functions of genes
Measurement: association by literature curation

Genes (21):
TLR1 GH2 SLC5A5 CGB5 PAX8 RPS6KB1 TLR2 ETS2 LRP1 WNT5A TLR4 NR6A1 ENG ERVW-1 SPP1 LDLR SREBF2 CYP19A1 FUT7 NR1H3 HTRA4

Gene list: jar
